Gene set: cmt
Species: Homo sapiens
Database: Harmonizome dataset GeneRIF Biological Term Annotations
Set type: biological term
Association: gene-biological term associations from literature-supported statements describing functions of genes
Measurement: association by literature curation

Genes (19):
SH3TC2, LITAF, HSPB1, FGD4, GARS1, GNB4, AARS1, GDAP1, MTMR2, PMP22, DNM2, MFN2, MPZ, GJB1, HK1, SGCE, NDRG1, NEFL, RAB7A
